Abnormality of pain sensation
Homo sapiens, Human Phenotype Ontology gene annotations

Pain is an unpleasant sensation that can range from mild, localized discomfort to agony, whereby the physical part of pain results from nerve stimulation and is often accompanied by an emotional component. This term groups abnormalities in pain sensation presumed to result from abnormalities related to the specific nerve fibers that carry the pain impulses to the brain.

Identifier: HP:0010832
Parent terms: is a Abnormal exteroceptive sensation
Child terms with annotated genes: Painless fractures due to injury (8); Impaired pain sensation (91); Spontaneous pain sensation (5); Trophic changes related to pain (5); Dysesthesia (23)

Genes with this phenotype in their diseases (6):
- PMP22 (peripheral myelin protein 22): Charcot-Marie-Tooth disease type 1E (ORPHA:90658, frequent)
- YY1 (YY1 transcription factor): Insulinoma (ORPHA:97279, occasional)
- ALDH18A1 (aldehyde dehydrogenase 18 family member A1): Autosomal dominant spastic paraplegia type 9A (ORPHA:447753, frequent)
- SYNGAP1 (synaptic Ras GTPase activating protein 1): SYNGAP1-related developmental and epileptic encephalopathy (ORPHA:544254, very frequent)
- MEN1 (menin 1): Insulinoma (ORPHA:97279, occasional)
- DEAF1 (DEAF1 transcription factor): Intellectual disability-epilepsy-extrapyramidal syndrome (ORPHA:468620, frequent)

Further genes annotated to more specific terms (114):
ZFHX2 PWRN1 UNC13A TRPM3 GRIA3 HARS1 GDAP1 HDAC4 ATXN7L3 SDHA NEFL JAG1 CCT5 ZFTA TDP1 COX18 LRRC7 ALDH4A1 LIFR EBF3 NGF SCN10A ABCA1 LMX1B ATL3
SRPX2 VCP PWAR1 NPAP1 DSE SNORD115-1 DKK1 SCN1A FBN1 CLTCL1 ZEB2 MKRN3-AS1 SCN11A IGF2 GRIN2A PRPS1 PRDM12 HK1 NKX6-2 BAG3 SORD FMR1 MAGEL2 CHST14 UBTF
HSPB1 GNB4 SNUPN SCYL1 CHAMP1 GABBR2 KIF1A MKRN3 DNM1L DST SMC1A FDXR MADD FLVCR1 MCM3AP PNPT1 PRNP AIFM1 HNRNPK SNHG14 SPTLC1 IARS2 PDXK ELP1 CDKL5
KDM5C WNK1 MPV17 TCP1 CACNA1A TRIO RETREG1 TMEM218 RFC1 GABRG2 MPZ MECP2 NTRK1 SPTLC2 NGLY1 ATL1 H19 RAI1 CACNA2D1 SH3TC2 ABCD1 NLRP3 SNORD116-1 PMP2 PEX16
DDHD1 HERC2 NTNG1 ATP1A2 CST3 MFN2 SHANK3 GJB1 RNF170 ATXN1 PRRT2 SCN9A RFX7 KCNQ1OT1
